Structure: EB neuron of the dopaminergic PPM3 cluster
Species: Drosophila melanogaster
Database: Alliance of Genome Resources curated wild-type expression
Description: Extrinsic ring neuron that is part of the dopaminergic PPM3 cluster and innervates the bulb and the lateral surface of the lateral accessory lobe, bilaterally (Omoto et al., 2018). It projects along the lateral ellipsoid fascicle, entering the ellipsoid body at a dorsolateral position (Omoto et al., 2018). It has mainly postsynaptic terminals in the lateral accessory lobe and mixed terminals in the outer central (sparse) and outer posterior (concentrated) domains of the ellipsoid body (Omoto et al., 2018; Hulse et al., 2021). Its terminals in the bulb are mostly presynaptic (Hulse et al., 2021). There are two of these cells per hemisphere and they develop from neuroblast DM6 (Kandimalla et al., 2023).
Identifier: FBbt:00110327
Synonyms: ExR2; extrinsic ring neuron ExR2; PPM3-EB
Parent terms: is a adult ellipsoid body extrinsic ring neuron; is a primary interneuron; is a dopaminergic PPM3 neuron

Genes expressed here (1):
- ple (pale): (adult stage, in situ reporter) PMID:30655415; (adult stage, in situ reporter) PMID:23022067
